Organism: Sus scrofa
Source: Gene Ontology annotations
Aspect: molecular function
Evidence codes: IBA biological aspect of ancestor; IEA electronic annotation; ISS sequence or structural similarity

Genes annotated directly (7):
- A0A287ASH7: enables, IBA
- GSTA1: enables, IEA; IBA; ISS
- MGST1: enables, IEA; ISS; IBA
- GSTO1: enables, IEA; ISS; IBA
- LTC4S (leukotriene C4 synthase): enables, IBA
- LOC100739163: enables, IEA; IBA; ISS
- ALOX5AP (arachidonate 5-lipoxygenase activating protein): enables, IBA

Genes annotated directly: enables, IEA (6):
A0A287AGX6 A0A5G2R7F0 GSTK1 GSTZ1 MGST2 PTGES

Genes annotated directly: enables, IEA; IBA (14):
GSTO2, LOC100153094, I3L5Q9, LOC106510200, LOC100739508, GSTT4, A0A8W4FJQ9, GSTA4, HPGDS, LOC100510917, GSTM3, LANCL1, LOC100526118, F1SL35

GO term: glutathione transferase activity
Catalysis of the reaction: RX + glutathione = an S-substituted glutathione + a halide anion + H+.
Identifier: GO:0004364
Synonyms: glutathione conjugation reaction
Parent terms: is a transferase activity, transferring alkyl or aryl (other than methyl) groups
